Organism: Rattus norvegicus
Source: miEAA, GO Annotations indirect mature

microRNAs (1):
rno-miR-101a-3p

microRNA set: prostate gland morphogenesis (GO:0060512)
